GO term: catalytic complex
Species: Caenorhabditis elegans
Database: Gene Ontology annotations
Description: A protein complex which is capable of catalytic activity.
Identifier: GO:1902494
Synonyms: enzyme complex
Parent terms: is a protein-containing complex
Child terms with annotated genes: phosphopyruvate hydratase complex (1); histone deacetylase complex (32); telomerase holoenzyme complex (1); proteasome core complex (14); guanylate cyclase complex, soluble (7); phenylalanine-tRNA ligase complex (2); endopeptidase Clp complex (1); aminoacyl-tRNA synthetase multienzyme complex (6); glutamate-cysteine ligase complex (2); dynein complex (18); beta-catenin destruction complex (2); glutamyl-tRNA(Gln) amidotransferase complex (3); box H/ACA snoRNP complex (4); SUMO activating enzyme complex (2); ribonuclease H2 complex (3); DNA helicase complex (5); elongator holoenzyme complex (4); tricarboxylic acid cycle heteromeric enzyme complex (8); proton-transporting ATP synthase complex (20); cytochrome complex (16); gamma-secretase complex (6); catalytic step 1 spliceosome (3); catalytic step 2 spliceosome (55); phosphopantothenoylcysteine decarboxylase complex (1); tRNA-splicing ligase complex (4); glucosidase complex (1); phosphatase complex (33); ATPase complex (59); methylcrotonoyl-CoA carboxylase complex (1); endonuclease complex (23); exoribonuclease complex (16); GTPase complex (26); peptidase complex (71); oxidoreductase complex (93); transferase complex (431); DNA repair complex (2)
Aspect: cellular component
Further genes annotated only to more specific terms: 874
Evidence codes: IEA electronic annotation

Genes annotated directly: part of, IEA (6):
exos-4.1 F44E5.2 hip-1 gadr-3 pptr-2 ndab-1
